Transcription factor: OSR1 (odd-skipped related transcription factor 1)
Species: Homo sapiens
Database: ChEA3 tissue library, lung
Content: genes co-expressed with the factor in samples of this tissue

Co-expressed genes (299):
MXRA8, CLIP3, CDK15, DDR2, EFEMP2, NID2, COL1A2, ADGRA2, CSDC2, MFGE8, FBN1, P3H3, CHRM2, SGIP1, ZBTB47, PDGFRB, DKK3, NTF3, PARVA, MYLK, RGMB, SSC5D, SYDE1, GPSM1, RECK,
LOXL1, HOXB3, ZCCHC24, COPZ2, TBX2, TBX5, AK5, ADAMTS2, ANGPTL2, BDKRB1, CD248, LPAR1, DRP2, SLC2A10, SCN9A, TRAM2, CERCAM, GREM1, EHD2, COL16A1, PCOLCE, MAP1A, THY1, ADAMTSL1, GALNT5,
RTL8C, WNT5A, ZNF521, FGFR1, FKBP10, KDELR3, FOXL1, CPED1, F10, GPR176, MXRA7, FMN2, HSPB6, SMPD1, SVEP1, NDN, GDF5, LOX, LTBP1, CLMP, FZD7, CLDN11, CDH13, PXDN, FBLN5,
CALD1, ARID5B, PCDHGB4, CCDC80, GDF11, MYL9, ATP8B2, CAVIN1, TCF21, TWIST1, ANXA6, KRTAP1-5, FAM114A1, SEPTIN11, SCARF2, MAP4, FAP, PCDH18, TNFRSF10D, UACA, RAB23, EVC, MRAS, PCDHGC5, SPON2,
PSG5, ZMAT3, ANO4, DIP2C, ADAM33, PDE5A, CTIF, PCDHGB7, GAS6, COL6A2, AC008522.1, AHRR, COL6A3, GLI2, F2RL2, FSTL1, IRS1, SYNC, SNAI2, PIP5K1C, DCTN1, PRPH2, FGF5, ZHX3, DSEL,
TPM2, TIMP2, ATP2B4, SPEG, ECM1, CCDC50, IRAG1, ZC3H7B, SLC39A13, NFIC, GABRB1, PRRX1, EMILIN1, CORO2B, CTTNBP2, MAGED4B, SCARA3, PCDHGA7, CSPG4, GPX8, TCEAL7, NES, TWIST2, S1PR3, MMP2,
LAMA4, FKBP7, PDGFRA, PEA15, TWSG1, MAGED1, ADAMTS5, RBFOX2, PLPP3, DENND2A, SHISA4, SMTN, GLI3, ADAMTS12, COL12A1, FOXF2, WNT5B, TMEM47, FRMD6, TSHZ3, DSTYK, MMP14, FST, RP11-1166P10.1, CNTNAP1,
TMTC1, ARHGEF40, COL6A1, QSOX1, POFUT2, SDC3, THBS1, SEC31A, ZNF516, CLEC11A, PTN, PRR16, TMEM35A, SHC3, PHLDB1, MARVELD1, RAB3B, SH3RF3, HOXB5, CDKN1A, DPF3, NPR2, NAV1, SELENOM, MRC2,
PLOD1, ADAMTS1, NR2F2, TMEM240, P3H1, NECTIN3, LARP6, EXT1, RP11-100G15.7, ZNF469, NIFKP4, OAF, PDE7B, FBXL7, TCAF1P1, INSC, TGFB1I1, SLC12A4, EXTL1, ARMCX2, FBLIM1, VASN, FGD1, EVA1B, BNC2,
SALL1, PITX1, BDKRB2, ADAMTS7, MRGPRF, B3GNT9, TNFRSF19, HIC1, PNPLA3, MAGEL2, MYOZ2, PRSS12, STARD13, CNRIP1, LRRC17, ZNF35, KIRREL1, NID1, HOXB4, RCN3, CPEB1, BACE1, PRRX2, MASP1, TMEM119,
COL1A1, KRTAP2-3, PKD2, LRRC15, ARSI, EPB41L2, MAGED4, FLNC, SNX18, RP11-404P21.8, LGALS1, TAGLN, MMP23B, FGF1, FZD2, CPZ, ARSJ, MARCHF4, CLIP2, HMGA2, GAL3ST4, FAM171A2, NFIX, LRCH2, SERPINH1,
ANO10, SRPX, CPA4, MVP, TMEM158, HOXB6, DBN1, CLIC4, FRMD4A, ACO1, IKBIP, NR2F1, ZNF703, RNF150, TBX3, CDH4, HGF, SH3BP4, ARHGEF17, HSPB2, VAT1L, CCBE1, CHAC1, EIF2AK4
